oligomeganephronia
Homo sapiens, Alliance of Genome Resources disease annotations

A renal hypoplasia characterized by bilateral reduced kidney size with a marked decrease in the total number of nephrons.

Identifier: DOID:0111142
Synonyms: Oligomeganephronic renal hypoplasia
Parent terms: is a renal hypoplasia
Evidence codes: IEA electronic annotation

Associated genes (1):
- BCL2 (BCL2 apoptosis regulator): implicated via orthology, IEA based on Bcl2 (Mmu)
